LTB4R2 (Homo sapiens): relations recorded in curated interaction databases

LTB4R2 interacts with AKT1 (IntAct/BioGRID) [PMID 22044535]; AP2M1 (IntAct/BioGRID) [PMID 28298427]; ATF2 (BIND) [PMID 15546613]; CANX (IntAct/BioGRID) [PMID 28298427]; CEBPZ (IntAct/BioGRID) [PMID 28298427]; CERS1 (IntAct/BioGRID) [PMID 28298427]; CHPT1 (IntAct/BioGRID) [PMID 28298427]; CNOT10 (IntAct/BioGRID) [PMID 28298427]; CRELD2 (IntAct/BioGRID) [PMID 28298427]; CSNK2B (IntAct/BioGRID) [PMID 28298427]; CTSA (IntAct/BioGRID) [PMID 28298427]; DDOST (IntAct/BioGRID) [PMID 28298427]; E2F1 (BIND) [PMID 11799067, 15706352, 15731768]; E2F2 (BIND) [PMID 15706352]; E2F3 (BIND) [PMID 15706352]; E2F4 (BIND) [PMID 11799067, 15525513, 15706352, 15782160]; ELK4 (BIND) [PMID 9130707]; FOLR1 (IntAct/BioGRID) [PMID 28298427]; GJC2 (IntAct/BioGRID) [PMID 28298427]; GLOD4 (IntAct/BioGRID) [PMID 28298427]; GPR146 (IntAct/BioGRID) [PMID 28298427]; GPR37 (IntAct/BioGRID) [PMID 28298427]; HLA-A (IntAct/BioGRID) [PMID 28298427]; HNF4A (BIND) [PMID 14988562]; IL17RD (IntAct/BioGRID) [PMID 28298427].
LTB4R2 interacts with IMP4 (IntAct/BioGRID) [PMID 28298427]; JUN (BIND) [PMID 15546613]; LAMP5 (IntAct/BioGRID) [PMID 28298427]; MDH1 (IntAct/BioGRID) [PMID 28298427]; MGLL (IntAct/BioGRID) [PMID 28298427]; MYO1E (IntAct/BioGRID) [PMID 28298427]; OBSL1 (IntAct/BioGRID) [PMID 28298427]; P4HTM (IntAct/BioGRID) [PMID 28298427]; PER1 (IntAct/BioGRID) [PMID 28298427]; PIGM (IntAct/BioGRID) [PMID 28298427]; PKD1 (IntAct/BioGRID) [PMID 28298427]; RANBP9 (BioGRID) [PMID 23928309]; RBL2 (BIND) [PMID 15525513]; RPN2 (IntAct/BioGRID) [PMID 28298427]; SCARB1 (IntAct/BioGRID) [PMID 28298427]; SEC13 (IntAct/BioGRID) [PMID 28298427]; SGCB (IntAct/BioGRID) [PMID 28298427]; SLC2A1 (IntAct/BioGRID) [PMID 28298427]; SMYD3 (BIND) [PMID 15235609]; SRF (BIND) [PMID 15610731]; STMN3 (IntAct/BioGRID) [PMID 28298427]; SV2A (IntAct/BioGRID) [PMID 28298427]; SYNGR2 (IntAct/BioGRID) [PMID 28298427]; TMED1 (IntAct/BioGRID) [PMID 28298427]; TMEM94 (IntAct/BioGRID) [PMID 28298427].
LTB4R2 interacts with TMUB2 (IntAct/BioGRID) [PMID 28298427]; TRIM25 (BioGRID) [PMID 29117863]; TSPAN3 (IntAct/BioGRID) [PMID 28298427]; TSPAN4 (IntAct/BioGRID) [PMID 28298427]; TSPAN7 (IntAct/BioGRID) [PMID 28298427]; TTC9B (IntAct/BioGRID) [PMID 28298427]; VPS25 (IntAct/BioGRID) [PMID 28298427]; WFS1 (IntAct/BioGRID) [PMID 28298427]; YIF1B (IntAct/BioGRID) [PMID 28298427].